# DBX1 human tf ARCHS4 coexpression

Organism: Homo sapiens
Source: Enrichr library ARCHS4 TFs Coexp
Set type: genes whose expression correlates most with the named gene across public RNA-seq samples
Resource: http://amp.pharm.mssm.edu/archs4

Genes (299):
CENPF MAGED4B CKAP5 SNAPC3 IPO9 CNTFR AP000857.2 CBX5 GLI2 TCF12 SACS TMEM35A AP004289.2 RP11-156P1.2 KCNH4 TUNAR ZNF423 CCDC85C SFPQ TBC1D16 HES3 RP11-46H11.2 NR2F1 DTX4 CCAR2
GLCCI1 CHCHD4P5 NAV1 DBX2 BOC NKAIN4 NT5DC2 RIMS3 MRPS6 JPT1 CHD7 NREP PLEKHG4B ILF3 DACH1 NEO1 VN1R76P RP11-342L8.2 ILDR2 SLC25A6P3 HOXA2 C11orf87 CAMSAP1 LLGL1 IFT81
PLCD1 TOX3 TENM3 AP000641.1 PTPRD TMPO ADAMTS7 GREB1L KLC1 LNPK ARMCX2 TMEM47 GTF2I PIK3C2B WLS NEUROD4 TSPAN11 NCAN PHF10 PCBP4 TMEFF1 AC007559.1 AC011155.1 B4GALNT4 SMARCA5
ST18 REM2 SOX1 RP5-1052I5.2 TAS2R30 RP11-1084J3.1 ASAP3 CHD4 FRYL CCNF GPR179 CKB AC124914.3 MARCKSL1 KIF4A BIRC5 EFS KIF1B POU3F3 DRAXIN ACTG1 NRARP OLFML2B STK25 KDM5B
CBARP FDFT1 SFRP2 BNIP3P40 CTD-2553L13.7 SSTR2 CCNB2 AC008522.1 HS3ST5 ZPLD1 CIB3 ARVCF NOVA1 MYOC SDK2 TUBB3 MYH10 CEMIP2 PTCH1 ST8SIA1 RSL24D1P6 UBA1 SRGAP3 RP11-311B14.1 NES
TIMELESS HGF MAPK8 AUTS2 JADE3 F2R GRIK1 RP5-1049G16.4 IRX3 CENPE FAT4 TRIM24 RP11-1070B7.2 FTH1P25 VANGL2 GALNT16 SEMA4F PTPRS PTTG1P1 PBX3 RBM12 NSD2 TSPAN18 RP11-476B13.2 FIGNL2
FIGN DCHS1 SYF2P2 ZNF10 DCC UNC119B WDR47 CDH2 NMB HNRNPDL RCN2 MEGF10 SMARCD1 ZNF730 ZNF821 STOX2 ZBTB12 PRRC2B MAGED4 DDX39B SOX3 ZNF618 TUBA1A NLGN2 ADGRL2
ZNF142 DNER FGD1 WSCD1 CBX2 IGF2BP1 GSTA4 SCHIP1 CERK LRIG1 HNRNPA1 EBF2 TEAD2 PIK3R3 ZFP64 TUBB2B DBN1 NOP56P2 POU3F2 TCAF1P1 MRPS21P3 SALL2 PAX3 HMGCR EFNB1
RP11-350D17.3 IRX5 CBX5P1 SDHCP3 ZNF608 SALL1 ROBO1 SMO EGR1 ZC3H12C CCDC110 HDAC2 MLLT11 YWHAQ NONO PENK RHBDL3 MARCKS ANKRD6 CHRNB4 MKI67 SP8 TCF3 TAS2R50 MCHR1
OR4N2 FNTAP2 EPHB2 DPYSL5 LRRN1 PGAP1 SNN FGFR3 CRMP1 PRTG RPGRIP1L SEMA5B RND3 AFAP1 RP11-451F14.1 PLXNA1 CYP26C1 APBA2 SESN3 HMGA2 ACTL6B RGMA CELSR3 PKDCC DCAF7
CCNJ SMARCA4 ZBED4 TOX EIF4G2 RP11-108A14.2 TENM4 PPM1L SCN9A KCNH8 NEFL TLE1 SPSB4 DPYSL4 IGDCC3 HNRNPK CELSR2 SETBP1 NRCAM TUBB ATAT1 RGMB TENM2 CRB2 PLXNA2
CACHD1 MACROH2A2 KLHDC8A NDST3 LMNB1 AKNAD1 HS6ST2 DKK2 SEPHS1P6 RCOR2 P2RX3 GPRIN1 ARMH4 DEPDC1B KLHL35 CNTN2 F2RL1 ASPM SARM1 CDCA3 KPNA2 CAPRIN1 FZD2 NFYB
